GO term: electron-transferring-flavoprotein dehydrogenase activity
Species: Candida dubliniensis CD36
Database: Gene Ontology annotations
Description: Catalysis of the reaction: a ubiquinone + reduced [electron-transfer flavoprotein] = a ubiquinol + H+ + oxidized [electron-transfer flavoprotein].
Identifier: GO:0004174
Parent terms: is a electron transfer activity; is a oxidoreductase activity, acting on the CH-NH group of donors, quinone or similar compound as acceptor
Aspect: molecular function
Evidence codes: IEA electronic annotation

Genes annotated directly (1):
- CD36_51810 (putative electron-transferring-flavoprotein dehydrogenase): enables, IEA
